Organism: Homo sapiens
Source: HGNC gene groups

Members (10):
ANO7, ANO9, ANO6, ANO10, ANO8, ANO1, ANO2, ANO4, ANO5, ANO3

Gene group: Anoctamins (ANO)
References: PMID:21607626.
Identifier: HGNC group 865
Parent terms: subgroup of Chloride calcium-activated channels
